Organism: Homo sapiens
Source: Harmonizome dataset DepMap CRISPR Gene Dependency
Set type: cell line
Association: gene-cell line associations by sensitivity of cell line to gene knockdown
Measurement: relative cell proliferation

Genes (200):
ARHGAP22, BANK1, PCDHB5, TAT, NUTM1, TENT5B, ARHGEF35, SLC18A3, ADM, TOMM6, MCM9, CYP1A2, TXN2, PCDHA7, ADGRG7, FOXS1, CCNA1, SCGB1D1, ESRRA, DENND2D, C6orf136, ARR3, SYT7, CCL18, TENT5D,
YBEY, UROC1, TLE5, LRRC46, PRR23B, PCP2, GIMAP5, NTM, HOXB3, CYB5R5, IL37, LRRN4CL, FAM161B, NICOL1, PUM1, FZR1, VSX2, TRPC7, PRDM8, CLPX, SUCLA2, TSNAXIP1, E2F1, HROB, FMO1,
TMEM98, GDF2, S100A14, ARID4A, PRAM1, DNAJC30, S100A11, GSTA3, EMILIN3, RIMS1, COQ8B, COX8A, UBALD1, TRNP1, PLA2G4B, REM1, ISLR2, DCAF8, SLC16A1, UCN2, PAX8, FOXRED1, TCAF1, ST6GAL2, PRKAR1A,
SNX5, OR13C8, QRICH2, OR14I1, WASHC2A, ATXN7L2, SDR9C7, TMEM150A, VTCN1, RBM12B, DNAJB11, H3C2, OR1K1, MYO7A, SHROOM3, NUBPL, TEKT4, RAB11FIP5, S100Z, LHX5, DUOX2, HECTD1, PAQR8, TMOD4, FOXO3B,
ZAP70, SPACDR, CDC25B, TMEM158, NOMO1, INHBB, CHCHD5, NDUFAF2, TYROBP, PGC, MPP3, CWH43, OR8I2, OR5K3, ATP7B, PRKCA, PDZRN3, USP18, KL, ADARB2, AKT1, MGAT4A, NME6, C3orf38, SYPL2,
GGA3, ADGRV1, GABRE, ZNF319, LHX2, FAHD2A, CCM2L, SLCO5A1, MYO16, FCRLB, MRPL44, EGLN1, RSPH3, ZNF318, GLTPD2, MDGA2, ASTL, RPS6KB1, ZNF728, TGM7, PIGB, RIMBP3, DRGX, ARMC5, DMWD,
TTC9C, LYPLA1, BTNL3, BIRC2, EEIG1, BEST1, MAL, LRRC20, DCC, DPH2, CD2BP2, HCN2, ZDHHC5, ELMO2, C1QL2, NRM, CRACD, PLAAT3, OR2AP1, TRMT11, GFM2, STUB1, DND1, UNC13A, MTRFR,
YME1L1, PSD4, CRK, MYL9, POLR1D, GFRA3, SPINK8, DNAJC3, USP19, CTNNBIP1, IGDCC3, TASOR2, SLC25A5, TFCP2L1, CDHR3, SLF1, SNX19, STARD7, RNF114, STK4, OCIAD1, TIMM8A, ZNF341, MKRN1, CCDC136

Gene list: FTC133
Link: https://depmap.org/portal/cell_line/ACH-000903
